Phenotype: absent cilium motility in left-right organizer
Species: Xenopus tropicalis
Database: Xenbase phenotype annotations
Description: Absent or undetectable cilium movement in left-right organizer.
Identifier: XPO:0141958

Genes whose perturbation gives this phenotype (1):
- cfap45 (cilia and flagella associated protein 45): morpholino injection PMID:37172641; CRISPR PMID:37172641
